# M3R

Organism: Caenorhabditis elegans
Source: Alliance of Genome Resources curated wild-type expression

Pharyngeal sensory-motorneurons

Genes expressed here (37):
- acc-1 (Acetylcholine-gated chloride channel subunit acc-1;Ligand-gated ion channel 50): (Nematoda Life Stage, in situ reporter) PMID:26705699
- aqp-5 (AQuaPorin or aquaglyceroporin related): (Nematoda Life Stage, in situ reporter) PMID:33378642
- ceh-100 (Homeobox domain-containing protein): (L4 larva Ce, expression assay) PMID:32814896
- ceh-2 (Homeobox protein ceh-2): (Nematoda Life Stage, immunohistochemistry) PMID:12810585; (L4 larva Ce, in situ reporter) PMID:32814896
- ceh-21 (Homeobox protein ceh-21): (L4 larva Ce, in situ reporter) PMID:32814896
- ceh-30 (Homeobox protein ceh-30): (L4 larva Ce, in situ reporter) PMID:32814896
- ceh-34 (Homeobox protein ceh-34): (L4 larva Ce, in situ reporter) PMID:32814896; (Nematoda Life Stage, in situ reporter) PMID:20713707
- ceh-38 (Homeobox protein ceh-38;One cut domain family member): (L4 larva Ce, in situ reporter) PMID:32814896
- ceh-39 (Homeobox protein ceh-39): (L4 larva Ce, in situ reporter) PMID:32814896
- ceh-41 (Homeobox domain-containing protein): (L4 larva Ce, in situ reporter) PMID:32814896
- ceh-44 (Homeobox protein cut-like ceh-44): (L4 larva Ce, expression assay) PMID:32814896
- ceh-48 (One cut domain family member): (L4 larva Ce, in situ reporter) PMID:32814896
- ceh-54 (Homeobox domain-containing protein): (L4 larva Ce, in situ reporter) PMID:32814896
- ceh-58 (Homeobox domain-containing protein): (L4 larva Ce, expression assay) PMID:32814896
- ceh-74 (Homeobox domain-containing protein): (L4 larva Ce, in situ reporter) PMID:32814896
- ceh-82 (Homeobox domain-containing protein): (L4 larva Ce, in situ reporter) PMID:32814896
- ceh-88 (Homeobox domain-containing protein): (L4 larva Ce, in situ reporter) PMID:32814896
- ceh-89 (Homeodomain-only protein): (L4 larva Ce, expression assay) PMID:32814896
- cysl-1 (Cysteine synthase 1): (Nematoda Life Stage, in situ reporter) PMID:22405203
- eat-4 (Major facilitator superfamily (MFS) profile domain-containing protein;putative vesicular glutamate transporter eat-4): (Nematoda Life Stage, in situ reporter) PMID:9870947; (Nematoda Life Stage, in situ reporter) PMID:24243022
- egl-36 (Potassium voltage-gated channel protein egl-36): (Nematoda Life Stage, in situ reporter) PMID:9247271
- exc-7 (RRM domain-containing protein): (newly molted young adult hermaphrodite Ce, expression assay) PMID:32550450
- flp-13 (SPSAVPLIRF-amide): (Nematoda Life Stage, in situ reporter) PMID:15236235; (Nematoda Life Stage, in situ reporter) PMID:17612406
- flp-18 (SVPGVLRF-amide 3): (Nematoda Life Stage, in situ reporter) PMID:14555955
- glr-8 (Ionotropic glutamate receptor L-glutamate and glycine-binding domain-containing protein): (Nematoda Life Stage, in situ reporter) PMID:11222641
- inx-3 (Innexin-3): (Nematoda Life Stage, in situ reporter) PMID:19621339
- lgc-38 (Gamma-aminobutyric acid receptor subunit beta): (Nematoda Life Stage, in situ reporter) PMID:27740909
- lin-41 (Protein lin-41): (Nematoda Life Stage, expression assay) PMID:35622497
- mnm-2 (Zinc finger protein mnm-2): (Nematoda Life Stage, in situ reporter) PMID:17916347
- nlp-3 (Neuropeptide-Like Protein): (Nematoda Life Stage, in situ reporter) PMID:11717458
- npr-1 (Neuropeptide receptor npr-1): (Nematoda Life Stage, in situ reporter) PMID:12410311
- npr-19 (G-protein coupled receptors family 1 profile domain-containing protein): (Nematoda Life Stage, in situ reporter) PMID:28188220
- pnc-1 (nicotinamidase): (Nematoda Life Stage, in situ reporter) PMID:24753121
- rig-6 (Contactin rig-6): (Nematoda Life Stage, in situ reporter) PMID:23123963
- sng-1 (Synaptogyrin homolog 1): (Nematoda Life Stage, in situ reporter) PMID:21689733
- unc-47 (Vesicular GABA transporter): (Nematoda Life Stage, in situ reporter) PMID:27740909
- unc-7 (Innexin;Innexin unc-7): (Nematoda Life Stage, in situ reporter) PMID:26156999

Identifier: WBbt:0004469
Parent terms: is a M3 neuron
